Cell type: Exhausted CD8+ T cell, Liver, Hepatocellular Cancer
Species: Homo sapiens
Database: CellMarker 2.0
Cell Ontology: CL:0000625
Papers: Landscape of Infiltrating T Cells in Liver Cancer Revealed by Single-Cell Sequencing. Cell 2017 (PMID 28622514)
Tissue: Liver
Condition: Hepatocellular Cancer

Marker genes (272):
- ABCG1: single-cell sequencing (PMID 28622514)
- ACP5: single-cell sequencing (PMID 28622514)
- ACSL4: single-cell sequencing (PMID 28622514)
- ACTN4: single-cell sequencing (PMID 28622514)
- AFAP1L2 (actin filament associated protein 1 like 2): single-cell sequencing (PMID 28622514)
- AHI1: single-cell sequencing (PMID 28622514)
- AIP (AHR interacting HSP90 co-chaperone): single-cell sequencing (PMID 28622514)
- AKAP5: single-cell sequencing (PMID 28622514)
- ANKRD10: single-cell sequencing (PMID 28622514)
- ANXA5: single-cell sequencing (PMID 28622514)
- APOBEC3C: single-cell sequencing (PMID 28622514)
- APOBEC3D (apolipoprotein B mRNA editing enzyme catalytic subunit 3D): single-cell sequencing (PMID 28622514)
- APOBEC3F: single-cell sequencing (PMID 28622514)
- APOBEC3G: single-cell sequencing (PMID 28622514)
- ARHGAP9: single-cell sequencing (PMID 28622514)
- ARID5B: single-cell sequencing (PMID 28622514)
- ARL3: single-cell sequencing (PMID 28622514)
- ARNT: single-cell sequencing (PMID 28622514)
- ARPC1B: single-cell sequencing (PMID 28622514)
- ASB2: single-cell sequencing (PMID 28622514)
- ATP10D (ATPase phospholipid transporting 10D (putative)): single-cell sequencing (PMID 28622514)
- ATP8B4: single-cell sequencing (PMID 28622514)
- ATXN1 (ataxin 1): single-cell sequencing (PMID 28622514)
- BATF: single-cell sequencing (PMID 28622514)
- BCL2L11: single-cell sequencing (PMID 28622514)
- BLOC1S2: single-cell sequencing (PMID 28622514)
- BST2: single-cell sequencing (PMID 28622514)
- BTG3: single-cell sequencing (PMID 28622514)
- CALCOCO2: single-cell sequencing (PMID 28622514)
- CALM3: single-cell sequencing (PMID 28622514)
- CAMK1: single-cell sequencing (PMID 28622514)
- CAPZA2: single-cell sequencing (PMID 28622514)
- CASP3: single-cell sequencing (PMID 28622514)
- CAT: single-cell sequencing (PMID 28622514)
- CBLB: single-cell sequencing (PMID 28622514)
- CCDC141: single-cell sequencing (PMID 28622514)
- CCL3: single-cell sequencing (PMID 28622514)
- CCND2: single-cell sequencing (PMID 28622514)
- CD200: single-cell sequencing (PMID 28622514)
- CD27: single-cell sequencing (PMID 28622514)
- CD27-AS1: single-cell sequencing (PMID 28622514)
- CD2BP2: single-cell sequencing (PMID 28622514)
- CD38: single-cell sequencing (PMID 28622514)
- CD63: single-cell sequencing (PMID 28622514)
- CD7 (CD7 molecule): single-cell sequencing (PMID 28622514)
- CD70: single-cell sequencing (PMID 28622514)
- CD82: single-cell sequencing (PMID 28622514)
- CD84: single-cell sequencing (PMID 28622514)
- CHST12: single-cell sequencing (PMID 28622514)
- CLECL1: single-cell sequencing (PMID 28622514)
- CLNK: single-cell sequencing (PMID 28622514)
- CLSTN3: single-cell sequencing (PMID 28622514)
- COQ10B: single-cell sequencing (PMID 28622514)
- COTL1: single-cell sequencing (PMID 28622514)
- CREM: single-cell sequencing (PMID 28622514)
- CSF1 (colony stimulating factor 1): single-cell sequencing (PMID 28622514)
- CSNK2B: single-cell sequencing (PMID 28622514)
- CTLA4 (cytotoxic T-lymphocyte associated protein 4): single-cell sequencing (PMID 28622514)
- CTNNA1: single-cell sequencing (PMID 28622514)
- CTNNB1 (catenin beta 1): single-cell sequencing (PMID 28622514)
- CTSB: single-cell sequencing (PMID 28622514)
- CTSD: single-cell sequencing (PMID 28622514)
- CXCL13: single-cell sequencing (PMID 28622514)
- CXCR6: single-cell sequencing (PMID 28622514)
- CYBC1: reported as C17orf62; single-cell sequencing (PMID 28622514)
- DCAF11: single-cell sequencing (PMID 28622514)
- DDX60 (DExD/H-box helicase 60): single-cell sequencing (PMID 28622514)
- DGKH: single-cell sequencing (PMID 28622514)
- DLX5: reported as SHFM1; single-cell sequencing (PMID 28622514)
- DRAP1: single-cell sequencing (PMID 28622514)
- DUSP4 (dual specificity phosphatase 4): single-cell sequencing (PMID 28622514)
- EID1: single-cell sequencing (PMID 28622514)
- ENTPD1: single-cell sequencing (PMID 28622514)
- ENTPD1-AS1: single-cell sequencing (PMID 28622514)
- EPSTI1: single-cell sequencing (PMID 28622514)
- ETNK1: single-cell sequencing (PMID 28622514)
- ETV1: single-cell sequencing (PMID 28622514)
- EWSR1: single-cell sequencing (PMID 28622514)
- FAM3C: single-cell sequencing (PMID 28622514)
- FASLG: single-cell sequencing (PMID 28622514)
- FIBP: single-cell sequencing (PMID 28622514)
- FKBP1A: single-cell sequencing (PMID 28622514)
- FKBP1A-SDCBP2: single-cell sequencing (PMID 28622514)
- FUT8: single-cell sequencing (PMID 28622514)
- GABARAPL1: single-cell sequencing (PMID 28622514)
- GALM: single-cell sequencing (PMID 28622514)
- GALNT2: single-cell sequencing (PMID 28622514)
- GAPDH: single-cell sequencing (PMID 28622514)
- GATA3: single-cell sequencing (PMID 28622514)
- GBP1: single-cell sequencing (PMID 28622514)
- GBP2: single-cell sequencing (PMID 28622514)
- GBP4: single-cell sequencing (PMID 28622514)
- GCNT1: single-cell sequencing (PMID 28622514)
- GFOD1 (Gfo/Idh/MocA-like oxidoreductase domain containing 1): single-cell sequencing (PMID 28622514)
- GGA2: single-cell sequencing (PMID 28622514)
- GLDC: single-cell sequencing (PMID 28622514)
- GMDS: single-cell sequencing (PMID 28622514)
- GOLIM4 (golgi integral membrane protein 4): single-cell sequencing (PMID 28622514)
- GPD2: single-cell sequencing (PMID 28622514)
- GSTO1: single-cell sequencing (PMID 28622514)
- GTF2I: single-cell sequencing (PMID 28622514)
- HAVCR2: single-cell sequencing (PMID 28622514)
- HLA-DMA: single-cell sequencing (PMID 28622514)
- HLA-DRA: single-cell sequencing (PMID 28622514)
- HMOX1 (heme oxygenase 1): single-cell sequencing (PMID 28622514)
- HNRNPLL: single-cell sequencing (PMID 28622514)
- ICAM3: single-cell sequencing (PMID 28622514)
- ICOS: single-cell sequencing (PMID 28622514)
- ID2: single-cell sequencing (PMID 28622514)
- ID3: single-cell sequencing (PMID 28622514)
- IFI16: single-cell sequencing (PMID 28622514)
- IFI27L2: single-cell sequencing (PMID 28622514)
- IFI35 (interferon induced protein 35): single-cell sequencing (PMID 28622514)
- IFI6: single-cell sequencing (PMID 28622514)
- IFNG: single-cell sequencing (PMID 28622514)
- IGFLR1: single-cell sequencing (PMID 28622514)
- IKZF3: single-cell sequencing (PMID 28622514)
- IL21R: single-cell sequencing (PMID 28622514)
- IL2RB: single-cell sequencing (PMID 28622514)
- INPP5F: single-cell sequencing (PMID 28622514)
- IRF2: single-cell sequencing (PMID 28622514)
- IRF9: single-cell sequencing (PMID 28622514)
- ITGAE: single-cell sequencing (PMID 28622514)
- ITM2A: single-cell sequencing (PMID 28622514)
- JMJD4: single-cell sequencing (PMID 28622514)
- KIF20B: single-cell sequencing (PMID 28622514)
- KIR2DL4: single-cell sequencing (PMID 28622514)
- KLRC4: single-cell sequencing (PMID 28622514)
- KRT86: single-cell sequencing (PMID 28622514)
- LAG3: single-cell sequencing (PMID 28622514)
- LAT2: single-cell sequencing (PMID 28622514)
- LAYN: single-cell sequencing (PMID 28622514)
- LDHA: single-cell sequencing (PMID 28622514)
- LIMK1: single-cell sequencing (PMID 28622514)
- LIMS1: single-cell sequencing (PMID 28622514)
- LINC00299: single-cell sequencing (PMID 28622514)
- LINC00963: single-cell sequencing (PMID 28622514)
- LSM2: single-cell sequencing (PMID 28622514)
- LSP1: single-cell sequencing (PMID 28622514)
- LY6E: single-cell sequencing (PMID 28622514)
- LY6G5B: single-cell sequencing (PMID 28622514)
- LYST: single-cell sequencing (PMID 28622514)
- MAD2L2: single-cell sequencing (PMID 28622514)
- MAP2K3: single-cell sequencing (PMID 28622514)
- MAPKAPK3: single-cell sequencing (PMID 28622514)
- MAPRE2: single-cell sequencing (PMID 28622514)
- MCL1: single-cell sequencing (PMID 28622514)
- MIR155: single-cell sequencing (PMID 28622514)
- MIR155HG: single-cell sequencing (PMID 28622514)
- MIR4632: single-cell sequencing (PMID 28622514)
- MIR497HG: single-cell sequencing (PMID 28622514)
- MIS18BP1: single-cell sequencing (PMID 28622514)
- MS4A6A: single-cell sequencing (PMID 28622514)
- MTHFD1: single-cell sequencing (PMID 28622514)
- MTHFD2: single-cell sequencing (PMID 28622514)
- MTREX: reported as SKIV2L2; single-cell sequencing (PMID 28622514)
- MX1: single-cell sequencing (PMID 28622514)
- MYO1E: single-cell sequencing (PMID 28622514)
- MYO7A: single-cell sequencing (PMID 28622514)
- NAB1: single-cell sequencing (PMID 28622514)
- NAPA: single-cell sequencing (PMID 28622514)
- NASP: single-cell sequencing (PMID 28622514)
- NCF4: single-cell sequencing (PMID 28622514)
- NDFIP2: single-cell sequencing (PMID 28622514)
- NEDD9: single-cell sequencing (PMID 28622514)
- NFAT5: single-cell sequencing (PMID 28622514)
- NR4A2: single-cell sequencing (PMID 28622514)
- NRBP1: single-cell sequencing (PMID 28622514)
- NUDT5 (nudix hydrolase 5): single-cell sequencing (PMID 28622514)
- OAS3: single-cell sequencing (PMID 28622514)
- OASL: single-cell sequencing (PMID 28622514)
- OS9: single-cell sequencing (PMID 28622514)
- OSBPL3: single-cell sequencing (PMID 28622514)
- P2RY10: single-cell sequencing (PMID 28622514)
- PAM: single-cell sequencing (PMID 28622514)
- PARK7 (Parkinsonism associated deglycase): single-cell sequencing (PMID 28622514)
- PARP14: single-cell sequencing (PMID 28622514)
- PDCD1 (programmed cell death 1): single-cell sequencing (PMID 28622514)
- PDE7B: single-cell sequencing (PMID 28622514)
- PDLIM7: single-cell sequencing (PMID 28622514)
- PELI1 (pellino E3 ubiquitin protein ligase 1): single-cell sequencing (PMID 28622514)
- PFKP: single-cell sequencing (PMID 28622514)
- PHEX: single-cell sequencing (PMID 28622514)
- PHLDA1: single-cell sequencing (PMID 28622514)
- PHTF2: single-cell sequencing (PMID 28622514)
- PKM: single-cell sequencing (PMID 28622514)
- PLPP1: single-cell sequencing (PMID 28622514)
- PLSCR1: single-cell sequencing (PMID 28622514)
- PMF1: single-cell sequencing (PMID 28622514)
- PMF1-BGLAP: single-cell sequencing (PMID 28622514)
- PON2 (paraoxonase 2): single-cell sequencing (PMID 28622514)
- PPM1G: single-cell sequencing (PMID 28622514)
- PPM1M: single-cell sequencing (PMID 28622514)
- PRDM1: single-cell sequencing (PMID 28622514)
- PRDX5: single-cell sequencing (PMID 28622514)
- PRKAR1A: single-cell sequencing (PMID 28622514)
- PRKCH (protein kinase C eta): single-cell sequencing (PMID 28622514)
- PSMA5 (proteasome 20S subunit alpha 5): single-cell sequencing (PMID 28622514)
- PSME2: single-cell sequencing (PMID 28622514)
- PSTPIP1: single-cell sequencing (PMID 28622514)
- PTGIS: single-cell sequencing (PMID 28622514)
- PTMS: single-cell sequencing (PMID 28622514)
- PTPN11: single-cell sequencing (PMID 28622514)
- PTPN22: single-cell sequencing (PMID 28622514)
- PTPN7: single-cell sequencing (PMID 28622514)
- RAB27A: single-cell sequencing (PMID 28622514)
- RALGDS: single-cell sequencing (PMID 28622514)
- RBPJ: single-cell sequencing (PMID 28622514)
- RFX5: single-cell sequencing (PMID 28622514)
- RGS1: single-cell sequencing (PMID 28622514)
- RGS2: single-cell sequencing (PMID 28622514)
- RHBDD2: single-cell sequencing (PMID 28622514)
- RHOH: single-cell sequencing (PMID 28622514)
- RIN3 (Ras and Rab interactor 3): single-cell sequencing (PMID 28622514)
- RNF19A: single-cell sequencing (PMID 28622514)
- RNF31: single-cell sequencing (PMID 28622514)
- SAMD9L: single-cell sequencing (PMID 28622514)
- SAMSN1: single-cell sequencing (PMID 28622514)
- SARDH: single-cell sequencing (PMID 28622514)
- SCO2: single-cell sequencing (PMID 28622514)
- SEL1L3 (SEL1L family member 3): single-cell sequencing (PMID 28622514)
- SEMA4A: single-cell sequencing (PMID 28622514)
- SIRPG: single-cell sequencing (PMID 28622514)
- SLA: single-cell sequencing (PMID 28622514)
- SLC2A8: single-cell sequencing (PMID 28622514)
- SLC4A5 (solute carrier family 4 member 5): single-cell sequencing (PMID 28622514)
- SNAP47: single-cell sequencing (PMID 28622514)
- SNX17: single-cell sequencing (PMID 28622514)
- SNX9 (sorting nexin 9): single-cell sequencing (PMID 28622514)
- SP140 (SP140 nuclear body protein): single-cell sequencing (PMID 28622514)
- SPTAN1: single-cell sequencing (PMID 28622514)
- SRGAP3: single-cell sequencing (PMID 28622514)
- SRGN: single-cell sequencing (PMID 28622514)
- SRI (sorcin): single-cell sequencing (PMID 28622514)
- SSH1: single-cell sequencing (PMID 28622514)
- STAM: single-cell sequencing (PMID 28622514)
- STARD4: single-cell sequencing (PMID 28622514)
- STAT3: single-cell sequencing (PMID 28622514)
- SUSD6 (sushi domain containing 6): single-cell sequencing (PMID 28622514)
- SYNGR2: single-cell sequencing (PMID 28622514)
- TBC1D4: single-cell sequencing (PMID 28622514)
- TBK1: single-cell sequencing (PMID 28622514)
- TBL1XR1: single-cell sequencing (PMID 28622514)
- TET2: single-cell sequencing (PMID 28622514)
- TFRC: single-cell sequencing (PMID 28622514)
- TIGIT: single-cell sequencing (PMID 28622514)
- TNFAIP3: single-cell sequencing (PMID 28622514)
- TNFRSF1B: single-cell sequencing (PMID 28622514)
- TNFRSF9: single-cell sequencing (PMID 28622514)
- TNFSF4: single-cell sequencing (PMID 28622514)
- TNS3: single-cell sequencing (PMID 28622514)
- TOX: single-cell sequencing (PMID 28622514)
- TOX2: single-cell sequencing (PMID 28622514)
- TPI1: single-cell sequencing (PMID 28622514)
- TRAF5: single-cell sequencing (PMID 28622514)
- TRAFD1: single-cell sequencing (PMID 28622514)
- TRPS1 (transcriptional repressor GATA binding 1): single-cell sequencing (PMID 28622514)
- TTC24: single-cell sequencing (PMID 28622514)
- TTYH3: single-cell sequencing (PMID 28622514)
- TYMP: single-cell sequencing (PMID 28622514)
- UBASH3B: single-cell sequencing (PMID 28622514)
- UBE2L6: single-cell sequencing (PMID 28622514)
- VAMP5: single-cell sequencing (PMID 28622514)
- VCAM1: single-cell sequencing (PMID 28622514)
- VMP1 (vacuole membrane protein 1): single-cell sequencing (PMID 28622514)
- WARS1 (tryptophanyl-tRNA synthetase 1): reported as WARS; single-cell sequencing (PMID 28622514)
- WHRN: single-cell sequencing (PMID 28622514)
- YARS1: reported as YARS; single-cell sequencing (PMID 28622514)
- ZBED2 (zinc finger BED-type containing 2): single-cell sequencing (PMID 28622514)
- ZFP36L1: single-cell sequencing (PMID 28622514)
- ZMYM5: single-cell sequencing (PMID 28622514)
- ZNF79: single-cell sequencing (PMID 28622514)
